Organism: Homo sapiens
Source: MSigDB 2026.2.Hs, Human Phenotype Ontology

Members (14):
- SVIL (supervillin)
- IRX5 (iroquois homeobox 5)
- PKP2 (plakophilin 2)
- LAMP2 (lysosome associated membrane protein 2)
- JUP (junction plakoglobin)
- PRKAG2 (protein kinase AMP-activated non-catalytic subunit gamma 2)
- TFR2 (transferrin receptor 2)
- RNU6ATAC (RNA, U6atac small nuclear)
- CACNA1D (calcium voltage-gated channel subunit alpha1 D)
- TMEM43 (transmembrane protein 43)
- ALPK3 (alpha kinase 3)
- GNB2 (G protein subunit beta 2)
- SAA1 (serum amyloid A1)
- GJA5 (gap junction protein alpha 5)

Set: HP_ABNORMAL_QRS_COMPLEX
Abnormal QRS complex. An anomaly of the complex formed by the Q, R, and S waves, which occur in rapid succession on the electrocardiogram. []
Exact source: HP:0025074
